POM121
Homo sapiens, Harmonizome dataset Pathway Commons Protein-Protein Interactions

POM121 transmembrane nucleoporin. This gene encodes a transmembrane protein that localizes to the inner nuclear membrane and forms a core component of the nuclear pore complex, which mediates transport to and from the nucleus. The encoded protein may anchor this complex to the nuclear envelope. There are multiple related genes and pseudogenes for this gene on chromosomes 5, 7, 15, and 22. Alternatively spliced transcript variants encoding different isoforms have been observed. [provided by RefSeq, Jul 2013] (NCBI Entrez Gene Database, 9883)

Link: http://www.ncbi.nlm.nih.gov/gene/9883
Set type: interacting protein
Association: protein-protein associations from low-throughput or high-throughput protein-protein interaction data
Measurement: association by data aggregation

Genes (262):
ACSM2B, ACTB, AGO2, AGR2, AHCTF1, AKAP8, ALYREF, ANP32A, ANP32B, AP2B1, APC, ATXN1, BAIAP2L1, BAZ1A, BCLAF1, CCNB1, CCNB2, CDC40, CDK1, CEP55, CERT1, CGGBP1, CGN, CLDN3, CNTRL,
COIL, CPSF1, CPSF2, CPSF3, CPT1A, CSE1L, CWC15, DBN1, DDX20, DDX50, DHX38, DOK6, EEF1A1, EEF1A1P5, EEF1A2, EFTUD2, EIF2A, EIF4E, EPS15L1, ESR1, ESR2, EXOSC10, EXOSC4, FMR1, FTSJ3,
FXR2, GCC2, GCK, GCKR, GEMIN2, GEMIN4, GEMIN5, GEMIN6, GEMIN7, GFAP, GNL3, GOLGA2, GSN, GTF3C2, GTF3C3, GTF3C4, GTF3C5, GYG1, H2BC12L, H3-3A, H3-4, H3-5, H3C15, H3C2, H4C6,
HNF4A, HNRNPCL1, HNRNPH2, HNRNPL, HNRNPU, HSPA1B, HSPA8, IPO8, KANK2, KLHL7, KPNA1, KPNA2, KPNA3, KPNA4, KPNA5, KPNA6, KPNB1, LACTB, LAMB1, LAS1L, LIMA1, LMNA, LPXN, LRRC59, MAGOH,
MED1, MED17, MED4, MIDEAS, MKI67, MLLT1, MRPS15, MRPS22, MYBBP1A, MYH13, MYH14, MYH4, MYH7, MYH7B, MYL6, MYLK2, MYO1C, MYO1D, MYO5A, MYO5C, NAT10, NCBP1, NCBP2, NCOA3, NEBL,
NEFH, NEK6, NEK7, NEK9, NFKBIA, NKRF, NOLC1, NOP56, NRF1, NRIP1, NUP107, NUP133, NUP153, NUP155, NUP160, NUP188, NUP205, NUP35, NUP43, NUP62, NUP85, NUP88, NUP93, NUP98, NXF1,
PELP1, PHAX, PIP, PKP3, POLR1E, PPAN, PPRC1, PSMD12, PTCD3, PTPN23, PURA, PURB, PWP1, RAN, RANBP2, RBM10, RBM14, RBM28, RBM8A, RBPMS, RFC1, RFC2, RFC4, RIMS2, RNPS1,
RPL10A, RPL17, RPL18A, RPL23, RPL29, RPL36AL, RPL7, RPL7A, RPLP0, RPS11, RPS13, RPS16, RPS17, RPS18, RPS25, RPS26, RPS27, RPS27L, RPS3, RPS4X, RPS9, RRP1, RRP12, RRP1B, SEH1L,
SEMG2, SENP3, SH3KBP1, SHROOM3, SLBP, SLC25A3, SMARCA4, SMARCA5, SMARCC2, SMARCE1, SMN2, SNRPB, SNRPD1, SNRPD2, SNRPD3, SNRPE, SNRPF, SNRPG, SNUPN, SPOP, SPOUT1, SPTBN2, SRRM1, SRRM2, SRSF1,
SRSF11, SRSF2, SRSF3, SRSF4, SRSF5, SRSF6, SRSF7, SRSF9, STAU1, STK31, SURF6, TEX11, TRIM23, TRIP6, TTC21B, TUBA1C, TUBB, U2AF1, U2AF2, UBA52, UBC, UBN1, UBR3, UPF3B, USP9X,
VMAC, VPS41, WDR18, WNK4, XPO1, ZC3H18, ZC3HAV1, ZFP91, ZFR, ZNF512B, ZNF638, ZSWIM9
